Organism: Xenopus tropicalis
Source: Alliance of Genome Resources disease annotations
Evidence codes: IEA electronic annotation

Associated genes (273):
- abcc2: implicated via orthology, IEA based on ABCC2 (Hsa)
- abl1: marker via orthology, IEA based on ABL1 (Hsa)
- acvr1b: implicated via orthology, IEA based on ACVR1B (Hsa)
- ada: marker via orthology, IEA based on ADA (Hsa)
- ada.2: marker via orthology, IEA based on ADA (Hsa)
- adam28: implicated via orthology, IEA based on ADAM28 (Hsa)
- adam28.2: implicated via orthology, IEA based on ADAM28 (Hsa)
- adam28.3: implicated via orthology, IEA based on ADAM28 (Hsa)
- adam28.4: implicated via orthology, IEA based on ADAM28 (Hsa)
- akt1: marker via orthology, IEA based on AKT1 (Hsa)
- alb: marker via orthology, IEA based on ALB (Hsa)
- amd1: implicated via orthology, IEA based on AMD1 (Hsa)
- apaf1: marker via orthology, IEA based on APAF1 (Hsa)
- arid1a: implicated via orthology, IEA based on ARID1A (Hsa) | marker via orthology, IEA based on ARID1A (Hsa)
- arid1b: implicated via orthology, IEA based on ARID1B (Hsa)
- arpc5: marker via orthology, IEA based on ARPC5 (Hsa)
- atm: implicated via orthology, IEA based on ATM (Hsa) | marker via orthology, IEA based on ATM (Hsa)
- axin1: marker via orthology, IEA based on AXIN1 (Hsa)
- bad: implicated via orthology, IEA based on BAD (Hsa)
- bag6 (BAG cochaperone 6): implicated via orthology, IEA based on BAG6 (Hsa)
- bambi: marker via orthology, IEA based on BAMBI (Hsa)
- bax: marker via orthology, IEA based on BAX (Hsa)
- bcl11a: marker via orthology, IEA based on BCL11A (Hsa)
- bcorl1: marker via orthology, IEA based on BCORL1 (Hsa)
- birc2: marker via orthology, IEA based on BIRC2 (Hsa), BIRC3 (Hsa) | implicated via orthology, IEA based on BIRC3 (Hsa)
- brca1: implicated via orthology, IEA based on BRCA1 (Hsa) | marker via orthology, IEA based on BRCA1 (Hsa)
- brd7: marker via orthology, IEA based on BRD7 (Hsa)
- ca12: implicated via orthology, IEA based on CA12 (Hsa)
- ca9: implicated via orthology, IEA based on CA9 (Hsa)
- calr: marker via orthology, IEA based on CALR (Hsa)
- casp3.2 (caspase 3, gene 2): implicated via orthology, IEA based on CASP3 (Hsa)
- casp6: marker via orthology, IEA based on CASP6 (Hsa)
- casp7: implicated via orthology, IEA based on CASP7 (Hsa)
- casp9: marker via orthology, IEA based on CASP9 (Hsa)
- cbl: implicated via orthology, IEA based on CBL (Hsa)
- cblb: implicated via orthology, IEA based on CBLB (Hsa)
- ccnd1: marker via orthology, IEA based on CCND1 (Hsa) | implicated via orthology, IEA based on CCND1 (Hsa)
- ccnd2: marker via orthology, IEA based on CCND2 (Hsa)
- ccne1: marker via orthology, IEA based on CCNE1 (Hsa)
- cda: implicated via orthology, IEA based on CDA (Hsa)
- cdh13: implicated via orthology, IEA based on CDH13 (Hsa)
- cdk4: implicated via orthology, IEA based on CDK4 (Hsa) | marker via orthology, IEA based on CDK4 (Hsa)
- cdk6: marker via orthology, IEA based on CDK6 (Hsa)
- cdkn1a: marker via orthology, IEA based on CDKN1A (Hsa)
- cdkn1b: marker via orthology, IEA based on CDKN1B (Hsa)
- cdkn2b: implicated via orthology, IEA based on CDKN2B (Hsa)
- chrna3l: implicated via orthology, IEA based on CHRNA3 (Hsa)
- chrna5: implicated via orthology, IEA based on CHRNA5 (Hsa)
- chrnb4: implicated via orthology, IEA based on CHRNB4 (Hsa)
- clptm1l: implicated via orthology, IEA based on CLPTM1L (Hsa)
- cmpk1 (cytidine monophosphate (UMP-CMP) kinase 1, cytosolic): implicated via orthology, IEA based on CMPK1 (Hsa)
- csf1r: implicated via orthology, IEA based on CSF1R (Hsa) | marker via orthology, IEA based on CSF1R (Hsa)
- ctdspl: marker via orthology, IEA based on CTDSPL (Hsa)
- cttn: marker via orthology, IEA based on CTTN (Hsa)
- cux1: marker via orthology, IEA based on CUX1 (Hsa)
- cxcr4: marker via orthology, IEA based on CXCR4 (Hsa)
- cycs (cytochrome c, somatic): implicated via orthology, IEA based on CYCS (Hsa) | marker via orthology, IEA based on CYCS (Hsa)
- cyct: implicated via orthology, IEA based on CYCS (Hsa) | marker via orthology, IEA based on CYCS (Hsa)
- cyp24a1: implicated via orthology, IEA based on CYP24A1 (Hsa) | marker via orthology, IEA based on CYP24A1 (Hsa)
- dab2ip: marker via orthology, IEA based on DAB2IP (Hsa)
- ddr1: implicated via orthology, IEA based on DDR1 (Hsa)
- ddr2: marker via orthology, IEA based on DDR2 (Hsa)
- diablo: marker via orthology, IEA based on DIABLO (Hsa)
- dnmt1: implicated via orthology, IEA based on DNMT1 (Hsa)
- e2f1 (E2F transcription factor 1): implicated via orthology, IEA based on E2F1 (Hsa) | marker via orthology, IEA based on E2F1 (Hsa)
- e2f3: implicated via orthology, IEA based on E2F3 (Hsa)
- eef2: marker via orthology, IEA based on EEF2 (Hsa)
- eef2.2: marker via orthology, IEA based on EEF2 (Hsa)
- egf: marker via orthology, IEA based on EGF (Hsa)
- egfr: marker via orthology, IEA based on EGFR (Hsa) | implicated via orthology, IEA based on EGFR (Hsa)
- egr1: marker via orthology, IEA based on EGR1 (Hsa)
- ehf: implicated via orthology, IEA based on EHF (Hsa)
- epas1: implicated via orthology, IEA based on EPAS1 (Hsa)
- ephx1: marker via orthology, IEA based on EPHX1 (Hsa)
- erbb3: marker via orthology, IEA based on ERBB3 (Hsa) | implicated via orthology, IEA based on ERBB3 (Hsa)
- ercc1: marker via orthology, IEA based on ERCC1 (Hsa)
- ercc2: implicated via orthology, IEA based on ERCC2 (Hsa)
- ercc3: implicated via orthology, IEA based on ERCC3 (Hsa)
- ercc5: implicated via orthology, IEA based on ERCC5 (Hsa)
- ercc6: implicated via orthology, IEA based on ERCC6 (Hsa)
- esr1: implicated via orthology, IEA based on ESR1 (Hsa)
- ezh2: marker via orthology, IEA based on EZH2 (Hsa)
- fap: marker via orthology, IEA based on FAP (Hsa)
- fat1 (FAT atypical cadherin 1): implicated via orthology, IEA based on FAT1 (Hsa)
- fbxo11: implicated via orthology, IEA based on FBXO11 (Hsa)
- fgf9: marker via orthology, IEA based on FGF9 (Hsa)
- fgfr1: implicated via orthology, IEA based on FGFR1 (Hsa)
- fgfr4: implicated via orthology, IEA based on FGFR4 (Hsa) | marker via orthology, IEA based on FGFR4 (Hsa)
- fh: implicated via orthology, IEA based on FH (Hsa)
- fhit (fragile histidine triad): marker via orthology, IEA based on FHIT (Hsa)
- fosl2: marker via orthology, IEA based on FOSL2 (Hsa)
- foxa1: marker via orthology, IEA based on FOXA1 (Hsa)
- foxa2: marker via orthology, IEA based on FOXA2 (Hsa)
- foxl2: implicated via orthology, IEA based on FOXL2 (Hsa)
- foxp1: marker via orthology, IEA based on FOXP1 (Hsa)
- frzb: implicated via orthology, IEA based on FRZB (Hsa)
- gc (group-specific component (vitamin D binding protein)): implicated via orthology, IEA based on GC (Hsa)
- gnaq: marker via orthology, IEA based on GNAQ (Hsa)
- gpx1: marker via orthology, IEA based on GPX1 (Hsa) | implicated via orthology, IEA based on GPX1 (Hsa)
- grp: marker via orthology, IEA based on GRP (Hsa)
- hdac3: implicated via orthology, IEA based on HDAC3 (Hsa)
- hif1a: implicated via orthology, IEA based on HIF1A (Hsa)
- hnrnpa1: marker via orthology, IEA based on HNRNPA1 (Hsa)
- hnrnpa2b1: marker via orthology, IEA based on HNRNPA2B1 (Hsa)
- hsp70: implicated via orthology, IEA based on HSPA1B (Hsa)
- hspa1b (heat shock protein family A (Hsp70) member 1B): implicated via orthology, IEA based on HSPA1B (Hsa)
- hspa1l: implicated via orthology, IEA based on HSPA1B (Hsa)
- htra1: marker via orthology, IEA based on HTRA1 (Hsa)
- htra4: marker via orthology, IEA based on HTRA1 (Hsa)
- idh2: implicated via orthology, IEA based on IDH2 (Hsa)
- ikzf2: marker via orthology, IEA based on IKZF2 (Hsa)
- ikzf3: marker via orthology, IEA based on IKZF3 (Hsa)
- il18: marker via orthology, IEA based on IL18 (Hsa)
- il1b (interleukin 1 beta): implicated via orthology, IEA based on IL1B (Hsa)
- il7r: implicated via orthology, IEA based on IL7R (Hsa) | marker via orthology, IEA based on IL7R (Hsa)
- iqsec1: marker via orthology, IEA based on IQSEC1 (Hsa)
- ireb2: marker via orthology, IEA based on IREB2 (Hsa)
- irf1: implicated via orthology, IEA based on IRF1 (Hsa)
- irs4: marker via orthology, IEA based on IRS4 (Hsa)
- itga9: marker via orthology, IEA based on ITGA9 (Hsa)
- itgb1: marker via orthology, IEA based on ITGB1 (Hsa)
- itgb3 (integrin subunit beta 3): marker via orthology, IEA based on ITGB3 (Hsa)
- jak1: implicated via orthology, IEA based on JAK1 (Hsa)
- jak2: implicated via orthology, IEA based on JAK2 (Hsa)
- jmjd6: implicated via orthology, IEA based on JMJD6 (Hsa)
- junb: marker via orthology, IEA based on JUNB (Hsa)
- kat2a (K(lysine) acetyltransferase 2A): marker via orthology, IEA based on KAT2A (Hsa)
- kdm2a: implicated via orthology, IEA based on KDM2A (Hsa) | marker via orthology, IEA based on KDM2A (Hsa)
- kdm3b: marker via orthology, IEA based on KDM3B (Hsa)
- kdm5a (lysine demethylase 5A): marker via orthology, IEA based on KDM5A (Hsa)
- kdm6a: implicated via orthology, IEA based on KDM6A (Hsa)
- kdr: marker via orthology, IEA based on KDR (Hsa) | implicated via orthology, IEA based on KDR (Hsa)
- kmt2c: implicated via orthology, IEA based on KMT2C (Hsa)
- kmt2d: implicated via orthology, IEA based on KMT2D (Hsa)
- l1cam: marker via orthology, IEA based on L1CAM (Hsa)
- lamb3: marker via orthology, IEA based on LAMB3 (Hsa)
- lamc2: marker via orthology, IEA based on LAMC2 (Hsa)
- lep: marker via orthology, IEA based on LEP (Hsa)
- LOC100486598: implicated via orthology, IEA based on XPO5 (Hsa)
- LOC100490385: implicated via orthology, IEA based on GSTP1 (Hsa)
- LOC100494743: marker via orthology, IEA based on ICAM1 (Hsa)
- LOC100494903: marker via orthology, IEA based on ICAM1 (Hsa)
- LOC100494927: marker via orthology, IEA based on SPINK1 (Hsa)
- LOC100496055: implicated via orthology, IEA based on SFTPD (Hsa)
- LOC100496716: marker via orthology, IEA based on IL18 (Hsa)
- LOC100497748: marker via orthology, IEA based on THBD (Hsa)
- LOC101730710: implicated via orthology, IEA based on GSTP1 (Hsa)
- LOC101731804: marker via orthology, IEA based on MMP7 (Hsa)
- LOC105946059: marker via orthology, IEA based on EPHX1 (Hsa)
- LOC105946911: implicated via orthology, IEA based on ADAM28 (Hsa)
- LOC105946938: implicated via orthology, IEA based on IL1B (Hsa)
- LOC116406461: implicated via orthology, IEA based on UGT1A1 (Hsa)
- LOC116408605: marker via orthology, IEA based on MMP7 (Hsa)
- LOC116408897: marker via orthology, IEA based on MMP7 (Hsa)
- LOC116408899: marker via orthology, IEA based on MMP7 (Hsa)
- LOC116409531: marker via orthology, IEA based on SOX30 (Hsa)
- LOC116409544: implicated via orthology, IEA based on ADAM28 (Hsa)
- lrp1b: implicated via orthology, IEA based on LRP1B (Hsa)
- lta: marker via orthology, IEA based on LTA (Hsa)
- manf: implicated via orthology, IEA based on MANF (Hsa)
- map2k4: implicated via orthology, IEA based on MAP2K4 (Hsa)
- map2k7: implicated via orthology, IEA based on MAP2K7 (Hsa)
- map3k1: implicated via orthology, IEA based on MAP3K1 (Hsa)
- map3k8: marker via orthology, IEA based on MAP3K8 (Hsa)
- mcl1: marker via orthology, IEA based on MCL1 (Hsa) | implicated via orthology, IEA based on MCL1 (Hsa)
- met: marker via orthology, IEA based on MET (Hsa)
- mier3 (mesoderm induction early response 1, family member 3): marker via orthology, IEA based on MIER3 (Hsa)
- mif (macrophage migration inhibitory factor): marker via orthology, IEA based on MIF (Hsa)
- mki67: marker via orthology, IEA based on MKI67 (Hsa)
- mlh1: marker via orthology, IEA based on MLH1 (Hsa)
- mmp2: marker via orthology, IEA based on MMP2 (Hsa)
- mmp7: marker via orthology, IEA based on MMP7 (Hsa)
- mmp9.2: marker via orthology, IEA based on MMP9 (Hsa)
- msh2: implicated via orthology, IEA based on MSH2 (Hsa)
- msh3: implicated via orthology, IEA based on MSH3 (Hsa)
- msh5: implicated via orthology, IEA based on MSH5 (Hsa)
- myd88: marker via orthology, IEA based on MYD88 (Hsa) | implicated via orthology, IEA based on MYD88 (Hsa)
- ncaph: marker via orthology, IEA based on NCAPH (Hsa)
- ncoa2: implicated via orthology, IEA based on NCOA2 (Hsa)
- ndc80: marker via orthology, IEA based on NDC80 (Hsa)
- nf1: marker via orthology, IEA based on NF1 (Hsa)
- nf2: marker via orthology, IEA based on NF2 (Hsa)
- nfkb1: implicated via orthology, IEA based on NFKB1 (Hsa) | marker via orthology, IEA based on NFKB1 (Hsa)
- nqo1: implicated via orthology, IEA based on NQO1 (Hsa)
- nr3c1: marker via orthology, IEA based on NR3C1 (Hsa)
- nrp1: implicated via orthology, IEA based on NRP1 (Hsa)
- nsd2: implicated via orthology, IEA based on NSD2 (Hsa)
- nuf2: marker via orthology, IEA based on NUF2 (Hsa)
- paox: implicated via orthology, IEA based on PAOX (Hsa)
- pbrm1 (polybromo 1): implicated via orthology, IEA based on PBRM1 (Hsa)
- pdpk1: marker via orthology, IEA based on PDPK1 (Hsa)
- pecam1: marker via orthology, IEA based on PECAM1 (Hsa)
- plcg1: implicated via orthology, IEA based on PLCG1 (Hsa)
- pole: implicated via orthology, IEA based on POLE (Hsa)
- prdm14: implicated via orthology, IEA based on PRDM14 (Hsa) | marker via orthology, IEA based on PRDM14 (Hsa)
- prex2: marker via orthology, IEA based on PREX2 (Hsa)
- prkaa1: marker via orthology, IEA based on PRKAA1 (Hsa)
- prkcb: implicated via orthology, IEA based on PRKCB (Hsa)
- prnp: marker via orthology, IEA based on PRNP (Hsa)
- pten: implicated via orthology, IEA based on PTEN (Hsa)
- ptges: marker via orthology, IEA based on PTGES (Hsa)
- ptgs2: implicated via orthology, IEA based on PTGS2 (Hsa)
- ptprb: implicated via orthology, IEA based on PTPRB (Hsa) | marker via orthology, IEA based on PTPRB (Hsa)
- rad21: implicated via orthology, IEA based on RAD21 (Hsa)
- rad52: implicated via orthology, IEA based on RAD52 (Hsa)
- rarb (retinoic acid receptor beta): implicated via orthology, IEA based on RARB (Hsa)
- rassf1: implicated via orthology, IEA based on RASSF1 (Hsa)
- rassf5: marker via orthology, IEA based on RASSF5 (Hsa)
- rela: implicated via orthology, IEA based on RELA (Hsa)
- robo1: marker via orthology, IEA based on Robo1 (Rno)
- rora: implicated via orthology, IEA based on RORA (Hsa)
- rrm1: marker via orthology, IEA based on RRM1 (Hsa)
- rrm2.2: marker via orthology, IEA based on RRM2 (Hsa)
- runx1: marker via orthology, IEA based on RUNX1 (Hsa)
- runx2: implicated via orthology, IEA based on RUNX2 (Hsa)
- runx3: implicated via orthology, IEA based on RUNX3 (Hsa)
- rxrg: implicated via orthology, IEA based on RXRG (Hsa)
- sdha: implicated via orthology, IEA based on SDHA (Hsa)
- sdhc (succinate dehydrogenase complex subunit C): implicated via orthology, IEA based on SDHC (Hsa)
- serpinf1: marker via orthology, IEA based on SERPINF1 (Hsa)
- sftpb: implicated via orthology, IEA based on SFTPB (Hsa)
- sirt1: marker via orthology, IEA based on SIRT1 (Hsa)
- slc3a2: implicated via orthology, IEA based on SLC3A2 (Hsa) | marker via orthology, IEA based on SLC3A2 (Hsa)
- slc67a1: marker via orthology, IEA based on SLC67A1 (Hsa)
- slc7a5: marker via orthology, IEA based on SLC7A5 (Hsa)
- smad3: marker via orthology, IEA based on SMAD3 (Hsa)
- smarca4 (SWI/SNF related BAF chromatin remodeling complex subunit ATPase 4): implicated via orthology, IEA based on SMARCA4 (Hsa)
- socs1 (suppressor of cytokine signaling 1): marker via orthology, IEA based on SOCS1 (Hsa)
- sox30: marker via orthology, IEA based on SOX30 (Hsa)
- sox4: marker via orthology, IEA based on SOX4 (Hsa)
- spop (speckle type POZ protein): marker via orthology, IEA based on SPOP (Hsa)
- srsf1: marker via orthology, IEA based on SRSF1 (Hsa)
- srsf2: marker via orthology, IEA based on SRSF2 (Hsa)
- stat3: marker via orthology, IEA based on STAT3 (Hsa)
- stat3.2: marker via orthology, IEA based on STAT3 (Hsa)
- stat5b (signal transducer and activator of transcription 5B): marker via orthology, IEA based on STAT5B (Hsa)
- stim1: marker via orthology, IEA based on STIM1 (Hsa)
- tab2: marker via orthology, IEA based on TAB2 (Hsa)
- tent5a: implicated via orthology, IEA based on TENT5A (Hsa)
- tert: implicated via orthology, IEA based on TERT (Hsa)
- tes: implicated via orthology, IEA based on TES (Hsa)
- tet2: implicated via orthology, IEA based on TET2 (Hsa)
- tf: implicated via orthology, IEA based on LTF (Hsa)
- thbd: marker via orthology, IEA based on THBD (Hsa)
- timp3: marker via orthology, IEA based on TIMP3 (Hsa)
- tk1: marker via orthology, IEA based on TK1 (Hsa)
- tlr9: marker via orthology, IEA based on TLR9 (Hsa)
- tnf: implicated via orthology, IEA based on TNF (Hsa)
- tnfrsf1a (TNF receptor superfamily member 1A): marker via orthology, IEA based on TNFRSF1A (Hsa) | implicated via orthology, IEA based on TNFRSF1A (Hsa)
- top2a: implicated via orthology, IEA based on TOP2A (Hsa) | marker via orthology, IEA based on TOP2A (Hsa)
- tp53: marker via orthology, IEA based on TP53 (Hsa)
- tp73: implicated via orthology, IEA based on TP73 (Hsa)
- ttr: marker via orthology, IEA based on TTR (Hsa)
- tubb: implicated via orthology, IEA based on TUB2 (Sce)
- tubb1: implicated via orthology, IEA based on TUB2 (Sce)
- tubb2b: implicated via orthology, IEA based on TUB2 (Sce)
- tubb3: implicated via orthology, IEA based on TUB2 (Sce)
- tubb4a: implicated via orthology, IEA based on TUB2 (Sce)
- tubb4b: implicated via orthology, IEA based on TUB2 (Sce)
- tubb6: implicated via orthology, IEA based on TUB2 (Sce)
- tymp: implicated via orthology, IEA based on TYMP (Hsa)
- ubr5: marker via orthology, IEA based on UBR5 (Hsa)
- ugt1a1: implicated via orthology, IEA based on UGT1A1 (Hsa)
- vdr: implicated via orthology, IEA based on VDR (Hsa)
- vegfa: marker via orthology, IEA based on VEGFA (Hsa)
- vegfb: marker via orthology, IEA based on VEGFA (Hsa)
- XB22062350: implicated via orthology, IEA based on NAT1 (Hsa)
- XB5952892: implicated via orthology, IEA based on SFTPD (Hsa)
- xpo1: implicated via orthology, IEA based on XPO1 (Hsa)
- xpo5: implicated via orthology, IEA based on XPO5 (Hsa)
- xpo5.2: implicated via orthology, IEA based on XPO5 (Hsa)
- xrcc1: implicated via orthology, IEA based on XRCC1 (Hsa)
- zfhx3: marker via orthology, IEA based on ZFHX3 (Hsa)

Further genes annotated to more specific terms (103):
dpt, fut8, cd44, cbx5, fut1, muc4.2, LOC101735096, pou6f1, gjb2, akr1a1, map2k1, hsp90b1, zpbp2, fut2, prdm1, ptpn13, ptger2, mhc1-uba5, eef2k, daxx, LOC100487812, mhc1-uba13.4, ptk2, snrpe, LOC100497569,
fes, LOC108644502, tns1, hoxb7, fubp1, setd2, cadm1, pik3r1, slc1a5, atrx, chd4, sult1a1, col6a6, serpina3, ergic3, mhc1-uba1.2, esco2, bhlhe41, erbb4, mhc1-uba13.3, btk, ampd1, src, mhc1-uba6, mhc1-uba13,
jun, map4k4, cdh1, erbb2, cdc73, mhc1-uba7.6, snrpb, bsg, LOC100490728, dusp6, emx2, mhc1-uba16, cbx7, LOC116407803, dusp26, mhc1-uba16.3, mhc1-uca, anapc2, col10a1, mhc1-uba2.2, sdc1, mhc1-uba16.2, il1r2, emsy, myc,
syt13, gsdme, idh1, mhc1-uda, pdcd1, itgad, cdh3, mhc1-uba4, kras, abce1, nell2, igf2r, traf4, LOC101734942, fas, mhc1-uba12, ehmt2, plod2, ctnnb1, mhc1-uaa, alx4, xpc, gpx3, cyp1b1, axin2,
ikzf1, muc1, ptch1

Disease: lung non-small cell carcinoma
A lung carcinoma that is characterized as any type of epithelial lung cancer other than small cell lung carcinoma.
Identifier: DOID:3908
Synonyms: non-small cell lung cancer; nonsmall cell lung cancer; non-small-cell lung carcinomas; NSCLC
Parent terms: is a bronchus carcinoma; is a lung carcinoma
Child terms with annotated genes: lung non-squamous non-small cell carcinoma (1); lung squamous cell carcinoma (54); lung adenocarcinoma (167); lung large cell carcinoma (3)
